# Gait, Stumbling

Organism: Homo sapiens
Source: DisGeNET, curated associations
Class: Sign or Symptom

Associated genes (4):
- L1CAM (L1 cell adhesion molecule): score 0.30; CTD; 1 papers
- SOD1 (superoxide dismutase 1): score 0.30; CTD; 1 papers
- MSL3 (MSL complex subunit 3): score 0.30; CTD; 1 papers
- TTC19 (tetratricopeptide repeat domain 19): score 0.30; CTD; 1 papers

UMLS: C0337210
